Gene list: membrane organization
Species: Homo sapiens
Database: Harmonizome dataset GO Biological Process Annotations 2025
Description: A process which results in the assembly, arrangement of constituent parts, or disassembly of a membrane. A membrane is a double layer of lipid molecules that encloses all cells, and, in eukaryotes, many organelles; may be a single or double lipid bilayer; also includes associated proteins. (Gene Ontology, GO_0061024)
Link: http://amigo.geneontology.org/amigo/term/GO:0061024
Set type: biological process
Association: gene-biological process associations from curated gene annotations
Measurement: association by literature curation

Genes (174):
SYNJ1, SYP, MTMR3, UBAP1, VPS37D, NSFL1C, TRDN, OTOF, DMPK, SNAP23, EXOC6, BLTP1, TTPA, SNF8, SNX3, EXOC5, DBNL, CHMP7, ACE2, VPS4B, NAPSA, MTSS2, SYNJ2, CERT1, HUWE1,
EXOC6B, REEP5, STX11, DCSTAMP, RTP2, IST1, MTMR4, CHMP6, LEMD2, GRIN3B, MTCH1, EMD, TLCD2, VAMP2, SPAST, SPART, TIMM50, SAR1B, CLN3, DES, AZIN2, LPCAT2, STX18, MVB12A, HGS,
UBXN2B, PLSCR3, NPC1, GLTPD2, USO1, VAMP3, LMNB2, PLEKHA8, NUP93, PIP5K1C, VPS37A, ANK2, HACE1, RABIF, DPP4, NUP155, TMEM170A, TOR1B, CPTP, SH3GLB2, CHMP4B, SERP1, SYNGR2, VPS36, VPS37B,
RABEP1, EXOC4, RTP3, CHMP1A, PICALM, GCA, STEEP1, VPS4A, AAK1, VAPA, TMEM33, BAIAP2L2, KIF20A, CIBAR1, CHMP5, PRKCI, CTDNEP1, MYADM, RTP5, VTI1B, EGFR, TOR1A, HSPA8, SH3GLB1, SYNGR1,
OSBPL2, VPS25, AP3D1, STAM2, CHMP2A, FNBP1L, TLCD1, TSG101, SAR1A, PICK1, FCHO2, PLAAT3, RNF103-CHMP3, CCDC88A, ATP10B, LMNB1, CHMP2B, UBXN2A, CNTN2, TMEM43, CR1, EXOC1, SNAP29, ZFYVE19, BLTP3B,
TMCC1, VAPB, RTP4, SPTBN1, REEP4, CHMP1B, EXOC7, GLTP, DNM2, ESYT1, CHORDC1, NAPG, NEMP1, LMNA, PDCD6IP, MITD1, TOR1AIP1, REEP3, STAM, MED12, VPS37C, TOR1AIP2, EXOC3, A4GALT, CORO1C,
OCRL, ANK3, CHMP4C, VPS28, EXOC8, NHERF1, CHRNB1, RTP1, RIMS1, TMEM201, REEP1, PIK3C2A, SGCZ, EXOC2, VPS33B, LPCAT3, PPT1, BIN1, CAV3, ATP2C1, MFN2, CEP55, AURKB, MVB12B
